# regulation of voltage-gated sodium channel activity

Organism: Danio rerio
Source: Gene Ontology annotations
Aspect: biological process
Evidence codes: IGI genetic interaction

Any process that modulates the frequency, rate or extent of voltage-gated sodium channel activity.

Genes annotated directly (2):
- scn4ab (sodium channel, voltage-gated, type IV, alpha, b): acts upstream of or within, IGI with ZFIN:ZDB-GENO-250726-1 PMID:40273189
- scn4aa (sodium channel, voltage-gated, type IV, alpha, a): acts upstream of or within, IGI with ZFIN:ZDB-GENO-250726-1 PMID:40273189

Identifier: GO:1905150
Synonyms: regulation of voltage gated sodium channel activity; regulation of voltage-dependent sodium channel activity; regulation of voltage-gated sodium ion channel activity; regulation of voltage-sensitive sodium channel
Parent terms: is a regulation of sodium ion transmembrane transporter activity
